Compound: HN37
Species: Homo sapiens
Database: Probes & Drugs

Targets (5):
- CYP1A2 (cytochrome P450 family 1 subfamily A member 2): biochemical pActivity 5.6
- CYP2B6 (cytochrome P450 family 2 subfamily B member 6): biochemical pActivity 5.24
- KCNQ3 (potassium voltage-gated channel subfamily Q member 3): cellular pActivity 7.48
- CYP2C8 (cytochrome P450 family 2 subfamily C member 8): biochemical pActivity 4.45
- KCNQ2 (potassium voltage-gated channel subfamily Q member 2): cellular pActivity 7.48
